# cellular response to L-arginine

Organism: Mus musculus
Source: Gene Ontology annotations
Aspect: biological process
Evidence codes: IBA biological aspect of ancestor; IEA electronic annotation; ISO sequence orthology; ISS sequence or structural similarity

Any process that results in a change in state or activity of a cell (in terms of movement, secretion, enzyme production, gene expression, etc.) as a result of a L-arginine stimulus.

Genes annotated directly (3):
- Castor2 (cytosolic arginine sensor for mTORC1 subunit 2): involved in, IBA; IEA
- Castor1 (cytosolic arginine sensor for mTORC1 subunit 1): involved in, ISS; IBA; IEA; ISO
- Slc7a5 (solute carrier family 7 (cationic amino acid transporter, y+ system), member 5): involved in, IEA

Identifier: GO:1903577
Parent terms: is a cellular response to amino acid stimulus; is a cellular response to nitrogen compound; is a cellular response to oxygen-containing compound; is a response to L-arginine
